Disease: Developmental delay-spastic diplegia-choreoathetosis-intellectual disability syndrome
Species: Homo sapiens
Database: Orphanet rare diseases and associated genes
Identifier: ORPHA:717795
Parent terms: is a Rare syndromic intellectual disability without multiple congenital anomalies/dysmorphic syndrome

Associated genes (1):
- ELP2 (elongator acetyltransferase complex subunit 2): disease-causing germline mutation(s), PMID:25847581 PMID:34653680 PMID:33976153
